# T-helper cell differentiation

Organism: Homo sapiens
Source: Harmonizome dataset GO Biological Process Annotations 2023
Set type: biological process
Association: gene-biological process associations from curated gene annotations
Measurement: association by literature curation

The process in which a relatively unspecialized thymocyte acquires specialized features of a T-helper cell. (Gene Ontology, GO_0042093)

Genes (19):
- ATP7A (ATPase copper transporting alpha)
- BATF (basic leucine zipper ATF-like transcription factor)
- FOXP1 (forkhead box P1)
- GATA3 (GATA binding protein 3)
- GPR183 (G protein-coupled receptor 183)
- HMGB1 (high mobility group box 1)
- IL12B (interleukin 12B)
- IL21 (interleukin 21)
- IL4 (interleukin 4)
- IL6 (interleukin 6)
- KMT2A (lysine methyltransferase 2A)
- LEF1 (lymphoid enhancer binding factor 1)
- MEN1 (menin 1)
- MYB (MYB proto-oncogene, transcription factor)
- PTGER4 (prostaglandin E receptor 4)
- RORC (RAR related orphan receptor C)
- STAT4 (signal transducer and activator of transcription 4)
- TMEM98 (transmembrane protein 98)
- ZFPM1 (zinc finger protein, FOG family member 1)

Link: http://amigo.geneontology.org/amigo/term/GO_0042093
